Stem cell, Vein
Homo sapiens, CellMarker 2.0

Cell Ontology: CL:0000034
Papers: Cells of the adult human heart. Nature 2020 (PMID 32971526)
Tissue: Vein
Condition: normal

Marker genes (1):
- LGR6 (leucine rich repeat containing G protein-coupled receptor 6): experiment (PMID 32971526)
